Organism: Caenorhabditis elegans
Source: Alliance of Genome Resources disease annotations
Evidence codes: IEA electronic annotation; IMP mutant phenotype

Associated genes (2):
- xpf-1 (DNA repair endonuclease XPF): implicated, IMP (tm2842) PMID:38664429
- xpa-1 (XPA C-terminal domain-containing protein): implicated via orthology, IEA based on RAD14 (Sce), XPA (Hsa), Xpa (Mmu)

Disease: xeroderma pigmentosum group A
A xeroderma pigmentosum characterized by involvement of the central and peripheral nervous systems in addition to cutaneous lesions that has material basis in caused by homozygous or compound heterozygous mutation in the XPA gene on chromosome 9q22.
Identifier: DOID:0110843
Synonyms: xeroderma pigmentosum 1; xeroderma pigmentosum complementation group A; xeroderma pigmentosum I; XP1; XPA; XPA-RELATED CONDITION
Parent terms: is a xeroderma pigmentosum
